# response to morphine

Organism: Canis lupus familiaris
Source: Gene Ontology annotations
Aspect: biological process
Evidence codes: IEA electronic annotation

Any process that results in a change in state or activity of a cell or an organism (in terms of movement, secretion, enzyme production, gene expression, etc.) as a result of a morphine stimulus. Morphine is an opioid alkaloid, isolated from opium, with a complex ring structure.

Genes annotated directly (2):
- PRKCG (protein kinase C gamma): involved in, IEA
- SLC1A1 (solute carrier family 1 member 1): involved in, IEA

Further genes annotated to more specific terms (2):
- OPRM1 (opioid receptor mu 1)
- PPP1R9B (protein phosphatase 1 regulatory subunit 9B)

Identifier: GO:0043278
Parent terms: is a response to isoquinoline alkaloid
Child terms with annotated genes: cellular response to morphine (2)
